LRRC15
Homo sapiens, Enrichr library BioPlex 2017

Set type: proteins that physically interact with the named protein or belong to its complex
Resource: http://bioplex.hms.harvard.edu/

Genes (44):
ANXA5, B3GALNT1, C1GALT1, C1R, CFAP210, CLEC11A, COASY, CPLX3, DDIT4L, DFFB, DOLPP1, ELMOD1, FBXL4, FMOD, FOXP2, GDF5, GPBP1, GSC, HEATR1, IL31RA, KIF3A, LACC1, MAPK9, MRPL38, OAZ3,
OR51E2, P2RY8, POPDC2, PSMD7, PYHIN1, RAB11B, RAB11FIP4, RAB40AL, RPN2, SETDB2, SGO2, SLC27A6, SMARCD1, SYT16, TBC1D14, TEX35, TFG, USP1, ZMAT4
